# phosphatidylethanolamine biosynthetic process

Organism: Pseudomonas aeruginosa PAO1
Source: Gene Ontology annotations
Aspect: biological process
Evidence codes: IBA biological aspect of ancestor; IEA electronic annotation

The chemical reactions and pathways resulting in the formation of phosphatidylethanolamine, any of a class of glycerophospholipids in which a phosphatidyl group is esterified to the hydroxyl group of ethanolamine.

Genes annotated directly (1):
- psd (phosphatidylserine decarboxylase): involved in, IBA; IEA

Identifier: GO:0006646
Synonyms: phosphatidylethanolamine anabolism; phosphatidylethanolamine biosynthesis; phosphatidylethanolamine formation; phosphatidylethanolamine synthesis
Parent terms: is a phosphatidylethanolamine metabolic process; is a glycerophospholipid biosynthetic process
